GO0007040 lysosome organization
Homo sapiens, miEAA, miRWalk GO mature

microRNAs (36):
- hsa-let-7c-5p
- hsa-miR-1-3p
- hsa-miR-100-5p
- hsa-miR-1180-3p
- hsa-miR-122-5p
- hsa-miR-124-3p
- hsa-miR-155-5p
- hsa-miR-16-5p
- hsa-miR-181a-3p
- hsa-miR-181a-5p
- hsa-miR-191-5p
- hsa-miR-192-5p
- hsa-miR-193a-3p
- hsa-miR-19a-3p
- hsa-miR-20a-5p
- hsa-miR-215-5p
- hsa-miR-224-5p
- hsa-miR-26a-5p
- hsa-miR-26b-5p
- hsa-miR-27a-3p
- hsa-miR-30a-5p
- hsa-miR-324-3p
- hsa-miR-331-3p
- hsa-miR-335-5p
- hsa-miR-33a-5p
- hsa-miR-33b-5p
- hsa-miR-375-3p
- hsa-miR-484
- hsa-miR-615-3p
- hsa-miR-7-5p
- hsa-miR-758-3p
- hsa-miR-760
- hsa-miR-877-3p
- hsa-miR-877-5p
- hsa-miR-93-5p
- hsa-miR-941
